Organism: Homo sapiens
Source: ChEA3 tissue library, hematopoietic
Content: genes co-expressed with the factor in samples of this tissue

Co-expressed genes (300):
PAX5, TRAJ26, PITPNM2, TRAJ5, NIBAN3, AC131097.4, TRAJ29, AEBP1, TRAJ7, TCF3, TTC7A, HIP1R, BACH2, SKOR1, SBF1, MYO18A, ATP2A3, PLEKHA2, LEF1, RCSD1, BCL7A, TRAJ2, PFKL, TRAJ24, TRAJ1,
LOC440461, TRAJ21, ABCA7, IKZF2, INTS1, CD19, TCL1A, CICP22, RASGRP2, TRAJ4, IGHM, SYVN1, SRRM2, HCFC1, UHRF1, CIITA, KMT2D, PIK3CD, AC104650.1, TRAJ17, FBRSL1, TRAJ14, ARHGEF18, GLDC, TRAJ19,
PRKCG, N4BP3, GRAMD4, SPPL2B, DGKD, PLXNB1, CD72, TRAJ13, PIK3C2B, TNK2, IKZF3, CH507-9B2.2, FAM53B, DPEP1, ADARB1, TRAJ51, TRAJ18, FSCN2, TRAJ3, ILF3, NUMA1, TBC1D14, HNRNPUL2, PTK2B, CTC-436K13.4,
TBC1D10C, SMARCA4, MELTF, MKI67, NOP53, TRAJ48, TRABD, HNRNPA0, PRR12, CD22, AMN, TRAJ39, PTMA, LMNB1, FUS, FOXO6, CICP14, ZNF316, TP53I13, NEURL4, TTYH3, HNRNPA2B1, DDX17, ARHGAP45, CTC-281F24.5,
HNRNPD, SRCAP, CSK, KREMEN2, CIC, CTD-2207O23.3, DOT1L, CRAMP1, HNRNPUL1, ASH2LP1, LAMA5, AC010975.2, MAZ, TELO2, SEPTIN9, UBTF, BAHCC1, TAF15, TRAJ38, KDM5C, ZHX2, ARHGAP33, RP11-234P3.2, ZMIZ1, MYH9,
DBH, RP13-766D20.1, AHDC1, RASAL1, CDC42BPG, PRRC2A, CARD11, IQSEC1, CEP131, MEF2D, MPRIP, AC007136.1, PCNX3, MARK2, SF1, RP4-816N1.8, ZNF608, SELENOO, NDOR1, CDH24, CFAP410, GRK2, RAPGEF1, OR6L2P, LCN8,
IGLJ1, KLHL14, CSNK1G2, HNRNPM, POLR2A, DTX1, LINGO3, BCR, ZMIZ2, ANAPC2, CARMIL2, SIPA1, GRID2IP, FPGS, HNRNPL, RP11-472F14.4, GTF2I, RABL6, CDHR5, NTN3, MAPKBP1, PROB1, SNRNP70, SAFB, SRRT,
GPR152, CXCR4, TEP1, HIVEP3, MAPK8IP3, ARHGEF2, SUN2, TRIM28, PHRF1, BTG2, RP11-40A7.2, ATXN2L, MTA1, HNRNPK, LMNB2, TMEM259, ACTR2, HNRNPUL2-BSCL2, KCNA3, BRD2, SCRIB, TMPO, CHD3, PPP1R12C, ABCB4,
TLR9, MTA2, DOK3, U2AF2, TRAJ9, IQSEC3P1, ARHGAP4, ST6GALNAC4P1, NOP9, PPP1R9B, TRAJ37, AFF3, ZFP36L1, PTBP1, RP11-958N24.1, MAFK, RP11-486B10.4, LRRC14B, REPIN1, INCENP, CD79A, DCAF15, ACIN1, IGHV8-51-1, NUP210,
MBNL1, PARP10, LRCH4, GRK6, IQGAP1, ANP32A, BTBD6, ARID1A, SMG1, RNF44, LIMD2, PPP6R1, SLC35E2B, H2AX, PHF2, GNB1, BICD1P1, FZR1, KLF16, RNF213, MBD6, KIFC1, SCAF1, ARHGEF1, CLASRP,
SFPQ, DDX54, RCC2, KHNYN, SLC34A3, ORMDL3, CBX4, H1-10, CLCN7, MTOR, CLUH, H1-9P, CDC25B, HNRNPA3, NUCLEOLIN, ZNF296, ZNF775, RNF126, CYP2D6, CXXC5, INPPL1, ARHGAP35, NCKAP1L, TET3, TLE5,
UPF1, PRAG1, NFATC4, NSD2, RUBCNL, RP11-57A19.4, CCND3, CNOT3, USF2, PRRC2B, RP11-216L13.21, TRAPPC14, KMT2B, TOP2A, LTB4R2, SON, MYBPC2, AP1B1, CHD4, REXO1, DYNLL2, SEMA6C, UBA1, CLSTN1, UHRF2

Transcription factor: IKZF1 (IKAROS family zinc finger 1)
